# positive regulation of glucose transport

Organism: Homo sapiens
Source: Harmonizome dataset GO Biological Process Annotations 2015
Set type: biological process

Any process that increases the frequency, rate or extent of glucose transport. Glucose transport is the directed movement of the hexose monosaccharide glucose into, out of or within a cell, or between cells, by means of some agent such as a transporter or pore. (Gene Ontology, GO_0010828)

Genes (35):
ADIPOQ, MET, IRS2, GPC3, CAPN10, AKT2, SORBS1, ADIPOR2, RARRES2, SLC1A2, ITLN1, AKT1, FGF21, C1QTNF2, PTPN11, FGF19, CLIP3, GIP, OGA, PTH, C1QTNF12, IGF1, IRS1, C3, RHOQ,
PRKCZ, C2CD5, CLTCL1, INS, ARPP19, INSR, PIK3R1, FFAR3, PRKCI, CREBL2

Link: http://amigo.geneontology.org/amigo/term/GO:0010828
